Ectopic Tissue
Homo sapiens, Enrichr library DisGeNET

Set type: genes associated with a disease
Resource: https://www.disgenet.org

Genes (32):
ANKLE2, ASPM, ASXL1, CDK5RAP2, CDK6, CEP135, CEP152, CEP63, CIT, CPAP, DCX, EML1, ERMARD, FGFR3, FLNA, HYLS1, KIF14, KNL1, MCPH1, MED12, MFSD2A, PAFAH1B1, PEX1, PHC1, PYCR2,
RNU4ATAC, SASS6, STIL, TAF13, TUBA1A, USP18, WDR62
